Organism: Drosophila melanogaster
Source: FlyEnrichr library GO Biological Process GeneRIF
Set type: genes linked to the term through PubMed papers that mention both

Genes (18):
Icmt, crb, l(2)gl, mir-7, numb, lz, DnaJ-1, pon, Rab8, aPKC, Jarid2, Delta, Rab7, Akap200, erm, N, Abl, Mlf

Gene set: regulation of Notch signaling pathway (GO:0008593)
